# abolished macroautophagy during nitrogen starvation

Organism: Schizosaccharomyces pombe
Source: PomBase single-locus phenotype annotations

A cellular process phenotype in which macroautophagy does not occur when the cell is subject to nitrogen starvation.

Genes whose perturbation gives this phenotype (12):
- atg38 (protein Atg38): atg38delta (deletion, Western blot assay) PMID:31941401; atg38delta (deletion, Other) PMID:31941401; atg38delta (deletion, microscopy) PMID:31941401
- vps15 (serine/threonine protein kinase Vps15): vps15delta (deletion, Western blot assay) PMID:31941401
- atg5 (autophagy-associated protein Atg5): atg5delta (deletion, Western blot assay) PMID:26365378
- atg6 (beclin family protein): atg6delta (deletion, Western blot assay) PMID:31941401
- atg13 (autophagy-associated protein kinase regulatory subunit Atg13): atg13delta (deletion, Western blot assay) PMID:26365378
- atg1 (autophagy serine/threonine protein kinase Atg1): atg1delta (deletion, Western blot assay) PMID:39705284; atg1delta (deletion, Western blot assay) PMID:26365378; atg1delta (deletion, Western blot assay) PMID:32909946; 2 more
- atg14 (protein Atg14): atg14delta (deletion, Western blot assay) PMID:31941401; atg14delta (deletion, Western blot assay) PMID:26365378
- atg2 (autophagy-associated protein Atg2): atg2delta (deletion, Western blot assay) PMID:26365378
- atg8 (autophagy-associated protein Atg8): atg8delta (deletion, Enzyme assay data) PMID:31941401; atg8delta (deletion, microscopy) PMID:31941401
- atg11 (autophagy associated protein kinase regulator Atg11): atg11-delta546-583 (partial_amino_acid_deletion, Not assayed or wild type, Western blot assay) PMID:32909946; atg11(522-583)F526AY527A (amino_acid_deletion_and_mutation, Not assayed or wild type, Western blot assay) PMID:32909946; atg11(532-583)-LZ (fusion_or_chimera, Not assayed or wild type, Western blot assay) PMID:32909946; 12 more
- isp6 (vacuolar serine protease Isp6): isp6delta (deletion, gel electrophoresis) PMID:33534698
- pik3 (phosphatidylinositol 3-kinase Pik3): pik3delta (deletion, Western blot assay) PMID:31941401

Identifier: FYPO:0006295
Synonyms: abolished macroautophagy during cellular response to nitrogen starvation; abolished macroautophagy during nitrogen depletion; abolished macroautophagy during nitrogen deprivation; macroautophagy abolished during nitrogen starvation
Parent terms: is a abolished macroautophagy; is a abnormal metabolic process
